# ZNF77 (zinc finger protein 77)

Organism: Homo sapiens
Source: ChEA3 tissue library, endocrine glands
Content: genes co-expressed with the factor in samples of this tissue

Co-expressed genes (300):
GNRH1, ZNF202, RP11-20L24.1, SLF1, FANCB, KLF3P1, SETSIP, CKS2, BARD1, HNRNPCP7, NF1P9, AC016549.1, CDC42P3, BTF3P5, NUSAP1, TMPRSS9, TMA16P2, RP11-597K23.1, PHB1P8, RP13-88F20.1, OSER1, CTB-134H23.2, RP11-445P17.5, TROAP, RP11-3K24.2,
ZNF807P, TMPRSS11A, EPCIP, RP11-734E19.1, KIF4B, GS1-124K5.12, STMN1, ZNF138, SEC61A2, GPATCH3, CTC-463N11.1, PIGFP1, RPL30P5, RP11-611O2.2, SMIM18, CDK1, PKP4P1, KRT18P61, UBE2C, RPL31P3, RAD1P1, RP11-38G5.3, KIR2DP1, RP11-54D18.4, PTTG3P,
RP4-761I2.5, ALG1L10P, RPL7AP57, HNRNPA1P64, OR52A4P, OR4K3, RP11-182N22.7, MMP21, CTB-2L9.1, RP3-455H14.1, RHOXF1P3, CROCCP1, RPL21P112, BTF3P4, RPS26P52, RPL21P65, GCSHP4, ATP5MC1P4, ALG1L11P, RPL6P9, VDAC3P1, AC009963.6, RP11-719L21.1, SLC9B1P3, SNRPEP3,
PDCL3P1, RP11-129H15.1, MZT1, RPL37P25, DYNLL1P2, CDKN3, RPS20P21, RP11-23B7.4, HUS1, RP11-489C13.1, RPS27P26, RP11-219I21.1, FBXO33, RPL21P116, RP11-489M13.1, NUFIP1P1, RPL23AP89, RP1-6P5.2, RPL31P35, RPL5P26, SNRPEP5, AC105402.3, LIN9, RP11-402L1.12, RP1-273G13.2,
RPA2P3, RP11-363I22.3, RP11-93L14.1, RP11-841C19.1, AC007899.3, AC004066.2, HMGB2, RP4-566D2.1, RP11-395L14.17, HCRTR2, PPIAP10, CH17-431G21.1, HNRNPDP1, RP11-295P9.2, ADIPOR1P2, ATP6V0E1P2, C1DP5, RP11-697H10.1, TBC1D3JP, TOX4P1, AC097711.1, PABPC1P8, RPL22P22, XXBAC-BPG34I8.3, RPSAP27,
RPL7L1P8, RPS6P16, XRCC4, AC002069.5, RP1-49C23.1, RP11-166N6.3, RBISP2, AC010894.4, VCPKMT, RP11-778J16.2, VPS26AP1, AC007618.3, RP11-810D13.1, ARL6IP1, HMGB1P16, TOMM20L, RPS12P23, CKAP2L, VDAC1P2, RPL12P19, GAPDHP27, TIMM8A, KB-1247B1.1, RPLP1P13, LCORL,
AKNAD1, HMGB2P1, OR7E125P, PPP2R2A, RP11-77K12.1, RPS20P24, ATP5PBP3, AP000866.1, AC006116.13, CCT5P2, SCML1, PBK, HMGB1P14, RPS10P20, OR4A49P, ZNF654, RPL7L1P3, S100Z, NACAP8, AC005795.1, LSM3P2, SDCBP, RP11-512F24.1, SLC24A5, HMGN2P31,
CENPQ, RPL21P2, RP3-382I10.7, RP5-1174J21.2, RP11-332O19.2, CENPW, RP11-341D18.6, RP11-1012A1.7, CIB4, ZKSCAN4, ALKBH1, RPL7AP15, RP11-54D18.2, GFPT2, CDC23, TMEM38B, RP5-1052I5.2, ADAM1A, CTC-458A3.1, USP36, RPL7P46, CHRNA10, AC013429.5, MTND5P26, ZBTB34,
MIMS1, HSPA8P18, ZNF878, MAGEA2, TOE1, PRPF38A, SRR, CTC-209L16.1, VAC14, RP11-561C5.4, CDC42P5, RPL23AP47, HMGN2P20, MED26, RP11-744D14.1, NCAPGP2, AF111168.1, RPS24P6, RUMY1, RRN3, SAR1A, KPNA2, CTD-2540L5.9, THOC1, HMGN2P35,
CCNB1, TMSB15A, ZSCAN20, CTD-3131K8.1, MIP, RP11-488L18.1, ART1, CHD1, NACAP5, NEU1, CKS1B, ZNF410, RLF, CEP97, RAB28P5, ZFYVE1, ADCY10, NLRP13, RP11-417L14.1, TAF9, PDCL3P5, KLHL15, TICRR, MAGEA3, ZNF394,
PPP1R15A, NAT1, RPL13AP23, ZNF625-ZNF20, EIF4A2P1, LAMP2, MAGEA2B, CTC-250P20.2, RP11-635N19.2, RPL36AP21, ZNF443, TYW1B, TEX56P, RP11-731J8.1, GPR3, DZIP1L, PAQR3, ZBTB49, RP11-317N8.4, PPM1AP1, ZNF473, ADNP2, CCNT1, CTD-2561J22.2, MOB1A,
M6PR, RBBP5, WDR47, IFRD1, RELT, SASS6, DLGAP5, CYP4A11, ZBTB43, RP11-18B3.2, KLHL26, AL590235.1, AC007238.1, WDR49, DNTTIP2, HNRNPA1P59, MYNN, OVGP1, CCDC93, LRTM3, AC002075.3, MAFG, ZNF35, TUT7, CDK5R1
